# DNDI1417080

Organism: Homo sapiens
Source: DGIdb

Targets (10):
- ALDH1A1 (aldehyde dehydrogenase 1 family member A1): DTC
- APAF1 (apoptotic peptidase activating factor 1): DTC
- BAZ2B (bromodomain adjacent to zinc finger domain 2B): DTC
- GALK1 (galactokinase 1): DTC
- GMNN (geminin DNA replication inhibitor): DTC
- KDM4A (lysine demethylase 4A): DTC
- MAPT (microtubule associated protein tau): DTC
- POLH (DNA polymerase eta): DTC
- USP1 (ubiquitin specific peptidase 1): DTC
- VDR (vitamin D receptor): DTC
